Organism: Homo sapiens
Source: Rat Genome Database disease ontology annotations
Evidence codes: IAGP association of genotype and phenotype

Genes annotated directly (1):
- IRF1 (interferon regulatory factor 1): IAGP from ClinVar; IAGP from OMIM

Disease: immunodeficiency 117
A T cell and NK cell immunodeficiency that is characterized by increased susceptibility to disseminated mycobacterial infection apparent in early childhood and that has material basis in homozygous mutation in the IRF1 gene on chromosome 5q31.
Identifier: DOID:0061083
Synonyms: IMD117; Immunodeficiency 117, mycobacteriosis, autosomal recessive
Parent terms: is a autosomal recessive disease; is a T cell and NK cell immunodeficiency; is a Nontuberculous Mycobacterium Infections
